Organism: Homo sapiens
Source: DrugCentral

Targets (5):
- CYP1A2 (cytochrome P450 family 1 subfamily A member 2): pKi 4.396; enzyme
- ADRA1B (adrenoceptor alpha 1B): gpcr
- CYP2C19 (cytochrome P450 family 2 subfamily C member 19): enzyme
- SLC6A3 (solute carrier family 6 member 3): inhibitor; mechanism of action; pKi 5.837; transporter
- DRD2 (dopamine receptor D2): pEC50 6.62; gpcr

Compound: modafinil
